Organism: Danio rerio
Source: ZFIN single-gene phenotypes, by affected structure or process
Aspect: zebrafish anatomy

Genes whose perturbation gives this phenotype (13):
- smad5 (SMAD family member 5): (increased amount) smad5<dtc24/+> ZDB-PUB-081105-4
- spi1b (Spi-1 proto-oncogene b): (decreased amount) AB + MO1-spi1b ZDB-PUB-140724-10
- gata1a (GATA binding protein 1a): (increased amount) AB + MO1-gata1a ZDB-PUB-140724-10
- cisha (cytokine inducible SH2 containing protein a): (increased amount) WT + MO2-cisha ZDB-PUB-140520-13
- drll.3 (draculin-like, tandem duplicate 3): (decreased amount) AB + MO1-drll.3 ZDB-PUB-140724-10
- drc9 (dynein regulatory complex subunit 9): (decreased amount) WT + MO1-drc9 ZDB-PUB-140513-54
- camk4 (calcium/calmodulin dependent protein kinase IV): (decreased amount) WT + MO1-camk4 ZDB-PUB-140513-54
- socs1a (suppressor of cytokine signaling 1a): (increased amount) WT + MO1-socs1a ZDB-PUB-110425-8
- pycard (PYD and CARD domain containing): (decreased amount) pycard<tpu5/tpu5> ZDB-PUB-250208-1
- irf2bp2b (interferon regulatory factor 2 binding protein 2b): (increased distribution) irf2bp2b<zf3145/zf3145> ZDB-PUB-190528-1
- runx1 (RUNX family transcription factor 1): (decreased amount) runx1<hg1/hg1> ZDB-PUB-100223-24
- mecom (MDS1 and EVI1 complex locus): (decreased amount) TU + MO5-mecom + MO6-mecom ZDB-PUB-160918-1
- prkdc (protein kinase, DNA-activated, catalytic subunit): (increased amount) prkdc<yu27/yu27> (AB) ZDB-PUB-160828-5

Phenotype: monocyte
Myeloid mononuclear recirculating leukocyte that can act as a precursor of tissue macrophages, osteoclasts and some populations of tissue dendritic cells.
Identifier: ZFA:0009265
Synonyms: monocytes
Parent terms: is a mononuclear phagocyte; is a professional antigen presenting cell
